Disease: Milk Allergy
Species: Homo sapiens
Database: DisGeNET, all sources
UMLS: C0079840
Class: Disease or Syndrome

Score below 0.1, mostly text-mined (7):
- LOC102723971 (lipocalin 1-like)
- IL2RA (interleukin 2 receptor subunit alpha)
- IL9 (interleukin 9)
- ISG20 (interferon stimulated exonuclease gene 20)
- LALBA (lactalbumin alpha)
- RNASE3 (ribonuclease A family member 3)
- IL22 (interleukin 22)
